# familial febrile seizures 11

Organism: Saccharomyces cerevisiae S288C
Source: Alliance of Genome Resources disease annotations
Evidence codes: IEA electronic annotation

A familial febrile seizures that has material basis in homozygous mutation in the CPA6 gene on chromosome 8p13.2.

Associated genes (1):
- ECM14 (putative metallocarboxypeptidase): implicated via orthology, IEA based on CPA6 (Hsa)

Identifier: DOID:0111308
Synonyms: familial febrile convulsions 11; FEB11
Parent terms: is a familial febrile seizures
